Organism: Homo sapiens
Source: Enrichr library GeDiPNet 2023
Set type: genes associated with a disease
Resource: http://gedipnet.bicnirrh.res.in/

Genes (40):
- C4A (complement C4A (Chido/Rodgers blood group))
- CARMIL2 (capping protein regulator and myosin 1 linker 2)
- CASP10 (caspase 10)
- CCR1 (C-C motif chemokine receptor 1)
- DCLRE1C (DNA cross-link repair 1C)
- DNAJC21 (DnaJ heat shock protein family (Hsp40) member C21)
- EFL1 (elongation factor like GTPase 1)
- ELANE (elastase, neutrophil expressed)
- ERAP1 (endoplasmic reticulum aminopeptidase 1)
- FAS (Fas cell surface death receptor)
- FASLG (Fas ligand)
- GFI1 (growth factor independent 1 transcriptional repressor)
- HLA-B (major histocompatibility complex, class I, B)
- HLA-DQA1 (major histocompatibility complex, class II, DQ alpha 1)
- HLA-DQB1 (major histocompatibility complex, class II, DQ beta 1)
- IL10 (interleukin 10)
- IL12A (interleukin 12A)
- IL12A-AS1 (IL12A antisense RNA 1)
- IL17RC (interleukin 17 receptor C)
- IL23R (interleukin 23 receptor)
- IL6 (interleukin 6)
- ITK (IL2 inducible T cell kinase)
- KLRC4 (killer cell lectin like receptor C4)
- MEFV (MEFV innate immunity regulator, pyrin)
- MVK (mevalonate kinase)
- NCF4 (neutrophil cytosolic factor 4)
- NLRP12 (NLR family pyrin domain containing 12)
- NLRP3 (NLR family pyrin domain containing 3)
- NOD2 (nucleotide binding oligomerization domain containing 2)
- ORAI1 (ORAI calcium release-activated calcium modulator 1)
- PRKCD (protein kinase C delta)
- PRKDC (protein kinase, DNA-activated, catalytic subunit)
- RASGRP1 (RAS guanyl releasing protein 1)
- SBDS (SBDS ribosome maturation factor)
- SRP54 (signal recognition particle 54)
- STAT4 (signal transducer and activator of transcription 4)
- TCIRG1 (T cell immune regulator 1, ATPase H+ transporting V0 subunit a3)
- TLR4 (toll like receptor 4)
- UBAC2 (UBA domain containing 2)
- VPS13B (vacuolar protein sorting 13 homolog B)

Gene list: Aphthous Ulcer
